Organism: Homo sapiens
Source: Harmonizome dataset GAD Gene-Disease Associations
Set type: disease
Association: gene-disease associations curated from genetic association studies
Measurement: genetic association by data aggregation from genome-wide association and other genetic association studies

Genes (7):
- ANKK1 (ankyrin repeat and kinase domain containing 1)
- BDNF (brain derived neurotrophic factor)
- COMT (catechol-O-methyltransferase)
- DRD2 (dopamine receptor D2)
- GRM6 (glutamate metabotropic receptor 6)
- MYOCD (myocardin)
- OPRM1 (opioid receptor mu 1)

Gene set: opioid-related disorders
